Exaiptasia diaphana: curated Gene Ontology annotations
Source: UniProt-GOA
Evidence codes: EXP inferred from experiment; IDA direct assay

2',3'-cyclic GMP-AMP synthase activity (molecular function, GO:0061501)
- cGLR (Cyclic GMP-AMP synthase-like receptor): enables, IDA PMID:37379839

nematocyst (cellular component, GO:0042151)
- E3P6S4 (Delta-aiptatoxin-Adi1a): located in, EXP PMID:23356888
